microRNA set: protein-arginine deiminase activity (GO:0004668)
Species: Mus musculus
Database: miEAA, GO Annotations indirect mature

microRNAs (30):
mmu-miR-340-5p, mmu-miR-669m-3p, mmu-miR-185-5p, mmu-miR-546, mmu-miR-466a-3p, mmu-miR-882, mmu-miR-466e-3p, mmu-miR-3473a, mmu-miR-466n-3p, mmu-miR-467g, mmu-miR-3473b, mmu-miR-666-3p, mmu-miR-741-3p, mmu-miR-24-3p, mmu-miR-140-5p, mmu-miR-1264-3p, mmu-miR-876-3p, mmu-miR-15a-5p, mmu-miR-7b-5p, mmu-miR-1188-5p, mmu-miR-466l-3p, mmu-miR-324-3p, mmu-miR-297b-3p, mmu-miR-3092-3p, mmu-miR-9-5p,
mmu-miR-5114, mmu-miR-669f-3p, mmu-miR-3106-5p, mmu-miR-466d-3p, mmu-miR-1964-5p
